# BL8325 (CCDC86)

Organism: Homo sapiens
Source: Harmonizome dataset NURSA Protein Complexes
Set type: protein complex
Association: protein-protein complex associations by identification of protein in complex recovered using IP-MS
Measurement: protein complex by immuno-precipitation followed by mass spectrometry

Genes (88):
ACTL6A, C4B, CCDC86, CDC5L, CHEK2, DBT, DDX21, DDX39A, DHX9, DLD, DLST, EEF1A2, EEF1G, EIF4A2, EXOSC10, FLNA, H1-10, H1-2, H1-6, HECTD3, HNRNPC, HNRNPU, HSP90AB1, HSPA2, HSPA5,
HSPA6, HSPA8, HSPB1, IDE, ILF2, ILF3, LMNA, MKI67, MTREX, NAT10, NDRG1, NOLC1, NOP2, NPM1, NUCLEOLIN, NUMA1, PARP1, PBRM1, PCMT1, POLDIP3, PRKDC, RFC1, RFC2, RPA1, RPL10A,
RPL11, RPL13, RPL14, RPL15, RPL18, RPL19, RPL23A, RPL8, RPLP0, RPS2, RPS3, RPS3A, RPS4X, RPS4Y1, RPS8, RPS9, RPSA, RUVBL1, RUVBL2, SMARCA5, SRRM2, SSRP1, SUPT16H, TARDBP, TBL1XR1,
TEPSIN, TMPO, TOP1, TOP2A, TRIP13, TUBA3E, TUBB, TUBB2A, TUBB4B, TUBB6, TUFT1, XRCC5, XRCC6
